Organism: Canis lupus familiaris
Source: Gene Ontology annotations
Aspect: biological process
Further genes annotated only to more specific terms: 1554
Evidence codes: IBA biological aspect of ancestor; IEA electronic annotation

Genes annotated directly: involved in, IEA (62):
- MIA3 (MIA SH3 domain ER export factor 3)
- ACVR1 (activin A receptor type 1)
- CTNS (cystinosin, lysosomal cystine transporter)
- PAX2 (paired box 2)
- FOXF1 (forkhead box F1)
- FRAS1 (Fraser extracellular matrix complex subunit 1)
- WNT7A (Wnt family member 7A)
- NUP133 (nucleoporin 133)
- KDR (kinase insert domain receptor)
- HNF1B (HNF1 homeobox B)
- FZD5 (frizzled class receptor 5)
- FBN2 (fibrillin 2)
- WNT7B (Wnt family member 7B)
- RASA1 (RAS p21 protein activator 1)
- WNT3 (Wnt family member 3)
- FOXP1 (forkhead box P1)
- SIM1 (SIM bHLH transcription factor 1)
- FOXE3 (forkhead box E3)
- PSPN (persephin)
- SALL2 (spalt like transcription factor 2)
- INHA (inhibin subunit alpha)
- TGFB3 (transforming growth factor beta 3)
- NTRK3 (neurotrophic receptor tyrosine kinase 3)
- INHBA (inhibin subunit beta A)
- NAGLU (N-acetyl-alpha-glucosaminidase)
- INSR (insulin receptor)
- RAB23 (RAB23, member RAS oncogene family)
- HES5 (hes family bHLH transcription factor 5)
- LHX1 (LIM homeobox 1)
- ACTL6A (actin like 6A)
- LOC119864770 (neurturin)
- ITGA3 (integrin subunit alpha 3)
- ATOH7 (atonal bHLH transcription factor 7)
- WNT2B (Wnt family member 2B)
- VCAN (versican)
- UBE3A (ubiquitin protein ligase E3A)
- WNT2 (Wnt family member 2)
- LEPR (leptin receptor)
- FOXF2 (forkhead box F2)
- EGR3 (early growth response 3)
- KIF26A (kinesin family member 26A)
- PITX2 (paired like homeodomain 2)
- APAF1 (apoptotic peptidase activating factor 1)
- SEMA3F (semaphorin 3F)
- FBN3 (fibrillin 3)
- SIM2 (SIM bHLH transcription factor 2)
- FBXW7 (F-box and WD repeat domain containing 7)
- IFT54 (intraflagellar transport 54)
- FOXE1 (forkhead box E1)
- IHH (Indian hedgehog signaling molecule)
- CD44 (CD44 molecule)
- JAG1 (jagged canonical Notch ligand 1)
- DHH (desert hedgehog signaling molecule)
- JARID2 (jumonji and AT-rich interaction domain containing 2)
- MKKS (MKKS centrosomal shuttling protein)
- CHRD (chordin)
- CER1 (cerberus 1, DAN family BMP antagonist)
- KIF26B (kinesin family member 26B)
- SCN5A (sodium voltage-gated channel alpha subunit 5)
- JAM3 (junctional adhesion molecule 3)
- FOXP2 (forkhead box P2)
- ATOH1 (atonal bHLH transcription factor 1)

Genes annotated directly: involved in, IBA; IEA (4):
LOC106559800, LOC102151410, LOC100686718, A0A8I3Q0I7

GO term: system development
The process whose specific outcome is the progression of an organismal system over time, from its formation to the mature structure. A system is a regularly interacting or interdependent group of organs or tissues that work together to carry out a given biological process.
Identifier: GO:0048731
Parent terms: is a anatomical structure development; part of multicellular organism development
Child terms with annotated genes: skeletal system development (156); urogenital system development (11); vasculature development (201); immune system development (51); nervous system development (1014); central nervous system development (345); peripheral nervous system development (20); ventricular system development (5); limbic system development (17); preganglionic parasympathetic fiber development (6); endocrine system development (29); exocrine system development (7); autonomic nervous system development (25); enteric nervous system development (11); sympathetic nervous system development (11); parasympathetic nervous system development (7); sensory system development (135); digestive system development (44); pharyngeal system development (17); respiratory system development (33); hepaticobiliary system development (23); reproductive system development (76); renal system development (113); circulatory system development (369)
